short-rib thoracic dysplasia 18 with polydactyly
Homo sapiens, Alliance of Genome Resources disease annotations

An asphyxiating thoracic dystrophy that has material basis in homozygous mutation in the IFT43 gene on chromosome 14q24.

Identifier: DOID:0080293
Synonyms: SRTD18
Parent terms: is a asphyxiating thoracic dystrophy; is a autosomal recessive disease
Evidence codes: IAGP association of genotype and phenotype

Associated genes (1):
- IFT43 (intraflagellar transport 43): implicated, IAGP
